ARTHROGRYPOSIS, DISTAL, TYPE 2B
Homo sapiens, DisGeNET, curated associations

UMLS: C1834523
Class: Disease or Syndrome

Associated genes (6):
- TNNI2 (troponin I2, fast skeletal type): score 0.96; CTD, GENOMICS_ENGLAND, ORPHANET, UNIPROT; 4 papers
- MYH3 (myosin heavy chain 3): score 0.69; GENOMICS_ENGLAND, ORPHANET; 4 papers
- TPM2 (tropomyosin 2): score 0.55; GENOMICS_ENGLAND, ORPHANET; 3 papers
- TNNT3 (troponin T3, fast skeletal type): score 0.52; GENOMICS_ENGLAND, ORPHANET; 4 papers
- PIEZO2 (piezo type mechanosensitive ion channel component 2): score 0.30; ORPHANET; 1 papers
- NALCN (sodium leak channel, non-selective): score 0.30; ORPHANET; 1 papers
